Organism: Homo sapiens
Source: GenCC gene-disease validity submissions

Genes (1):
- CARS1 (cysteinyl-tRNA synthetase 1): moderate (autosomal recessive, Ambry Genetics); strong (autosomal recessive, G2P) PMID:30824121

Disease: microcephaly, developmental delay, and brittle hair syndrome
Identifier: MONDO:0030047
